GO term: postsynaptic density
Species: Xenopus tropicalis
Database: Gene Ontology annotations
Description: An electron dense network of proteins within and adjacent to the postsynaptic membrane of an asymmetric, neuron-neuron synapse. Its major components include neurotransmitter receptors and the proteins that spatially and functionally organize them such as anchoring and scaffolding molecules, signaling enzymes and cytoskeletal components.
Identifier: GO:0014069
Synonyms: neuronal postsynaptic density; post synaptic density; post-synaptic density
Parent terms: is a postsynaptic specialization; part of asymmetric synapse
Child terms with annotated genes: postsynaptic density membrane (62); postsynaptic density, intracellular component (2)
Aspect: cellular component
Evidence codes: IBA biological aspect of ancestor; IEA electronic annotation; ISS sequence or structural similarity

Genes annotated directly (1):
- fmr1 (fragile X messenger ribonucleoprotein 1): located in, ISS

Genes annotated directly: located in, IEA (21):
adcy8, arhgef9, cpeb3, dnm1, dnm2, dtnbp1, eps8, gopc, gper1, gphn, grin3a, igsf9b, inpp4a, iqsec3, klhl17, mpdz, ncs1, pten, ptprd, sorcs3, ube3b

Genes annotated directly: located in, IEA | is active in, IBA (12):
- lrrc7 (leucine rich repeat containing 7)
- neurl1 (neuralized E3 ubiquitin protein ligase 1)
- shank1 (SH3 and multiple ankyrin repeat domains 1)
- pick1 (protein interacting with PRKCA 1)
- homer3 (homer scaffold protein 3)
- insyn1 (inhibitory synaptic factor 1)
- dbnl (drebrin like)
- shank2 (SH3 and multiple ankyrin repeat domains 2)
- homer1 (homer scaffold protein 1)
- shank3 (SH3 and multiple ankyrin repeat domains 3)
- homer2 (homer scaffold protein 2)
- adgrb1 (adhesion G protein-coupled receptor B1)

Genes annotated directly: is active in, IBA (42):
add1, add2, add3, adgra1, arhgap32, arhgap33, arhgap44, camk1, camk2a, camk2b, camk2d, camk2g, crnkl1, ctnnd2, dbn1, dnajc6, eef2k, erbin, insyn2a, LOC101734770, lrrc1, mapkapk2, mapkapk5, negr1, neurl3,
ntrk2, opcml, ppp1r9a, ppp1r9al, ppp1r9b, rtn3, rtn4, scrib, sh2d5, shisa6, shisa7, shisa8, shisa9, sigmar1, srcin1, tmem108, usp8

Further genes annotated to more specific terms (63):
abhd17a abhd17b abhd17c adam22 atp2b2 cacna1c cacng2 cacng3 cacng4 cacng5 cacng7 cacng8 clstn1 clstn2 clstn3 dagla dedd2 dlg1 dlg2 dlg4 elfn1 elfn2 gria1 gria2 gria3
gria4 grid1 grid2 grik1 grik2 grik3 grik4 grik5 grik5l grin1 grin2a grin2b grin2c grin2d grin3b grm1 grm5 gsg1l igsf21 iqsec1 iqsec2 lin7c lingo1 lrfn2 lrrc4
lrrc4b lrrc4c neto1 neto2 nhsl1 ntm plppr4 prr7 slitrk1 slitrk3 sorcs2 syndig1 tanc1
